Organism: Homo sapiens
Source: CellMarker 2.0
Tissue: Colorectum
Condition: Colorectal cancer

Marker genes (2):
- ID1 (inhibitor of DNA binding 1): experiment (PMID 33898197)
- LCN2 (lipocalin 2): experiment (PMID 33898197)

Cell type: Endothelial cell, Colorectum, Colorectal cancer
Cell Ontology: CL:0000115
Papers: Colorectal Cancer Stem Cell States Uncovered by Simultaneous Single-Cell Analysis of Transcriptome and Telomeres. Advanced science (Weinheim, Baden-Wurttemberg, Germany) 2021 (PMID 33898197)
